Organism: Rattus norvegicus
Source: Gene Ontology annotations
Aspect: biological process
Evidence codes: ISO sequence orthology

Genes annotated directly (2):
- Lipa (lipase A, lysosomal acid type): acts upstream of or within, ISO
- Snca (synuclein alpha): acts upstream of or within, ISO

Further genes annotated to more specific terms (109):
Aadac Abhd12 Abhd12b Abhd16a Abhd16b Abhd2 Abhd6 Acsl1 Acsl4 Acsl6 Agmo Agpat2 Agpat5 Apoa2 Apoa5 Apob Apobec1 Apobr Apoc1 Apoc3 Apoe Apof Arv1 Awat2 Blvra
Cat Cav1 Cav3 Cd36 Cd36l1 Ces1d Cps1 Cpt1a Cyp2e1 Dagla Daglb Dbi Ddhd2 Dgat1 Dgat2 Dgat2l6 Dgka Dgkb Dgkd Dgke Dgkg Dgkh Dgki Dgkk Dgkq
Dgkz Faah Fabp1 Fabp2 Fabp4 Fitm2 G6pc1 Gk Gpam Gpat2 Gpat3 Gpat4 Gpihbp1 Gpr146 Gpr82 Gpx1 Gykl1 Il6st Insig1 Insig2 Lipc Lipe Lipg Lmf1 LOC134486712
Lpgat1 Lpin1 Lpin2 Lpl Lypla2 Mecp2 Mgll Mir423 Mogat1 Mogat2 Mogat3 Mttp Nkx2-3 Pcsk9 Pla2g15 Pla2g4a Plaat3 Plb1 Plce1 Pnlip Pnliprp1 Pnliprp2 Pnpla1 Pnpla2 Pnpla3
Ptpn11 Scd Scp2 Sel1l Sirt1 Slc22a4 Slc27a5 Tmem68 Tnxb

GO term: neutral lipid metabolic process
The chemical reactions and pathways involving neutral lipids, lipids only soluble in solvents of very low polarity.
Identifier: GO:0006638
Synonyms: neutral lipid metabolism
Parent terms: is a lipid metabolic process
Child terms with annotated genes: acylglycerol metabolic process (110); neutral lipid biosynthetic process (30); neutral lipid catabolic process (33)
